# TCF20 (transcription factor 20)

Organism: Homo sapiens
Source: ChEA3 tissue library, pancreas
Content: genes co-expressed with the factor in samples of this tissue

Co-expressed genes (300):
CHD8, THAP12P8, DYNC1H1, TPP2, NAB1, SCGB3A2, CUL4A, RALGAPB, NUFIP2, MED13, NF1, ITCH, DOCK9, NUP50, LPAR1, C13orf42, ACACA, NSD1, VWA8, CDK12, RBM26, H2BP2, PPP6R3, KIAA1549L, STS,
SAP130, RP11-281P11.1, ARHGAP35, STAG1, OR7E4P, TUBGCP3, KDM2A, MED1, ARID2, UBR5, MTMR1, CNOT1, PRRC2A, LRRK1, RPRD1B, KIAA1671, NCOA3, CREBBP, NRG1, TAOK1, CALB1, BDH2P1, DDX60L, NCOA6, RNF169,
USP25, RBM12B, EMSY, PCNX1, IFNWP19, LARP1, WNK1, TLK2, DCBLD2, MAP4K4, TAP2, CLASP1, SMCR8, BIVM-ERCC5, MAML2, PRR14L, ITPRID2, CBX5, ANO1, TRAF3, TTI1, CAPRIN1, QSER1, TFDP1, SUSD5,
PTK2, RCOR1, OR4C6, EP300, TASOR2, TAB3, ANKRD17, MAP4K3, WDFY1, IFIH1, CDK6, ADAR, HUWE1, P2RY2, PLEKHA2, SCEL, ZC3HAV1, CARMIL1, ASCC3, BDNF, NUP153, LGALS9B, USP34, ARFGEF1, SLC38A1,
YTHDF1, IL1B, GPD2, ITGBL1, ITGA6, ZNF407, RP11-667M19.9, DIDO1, DUSP4, RP11-807H22.6, BPI, USP24, PROSER1, SOX7, TCF19, MBOAT2, CRKL, CALHM3, FADS1, MEOX1, PIKFYVE, CAB39, CCDC85C, ABCB11, UGGT1,
PUM2, PANK3, PALS1, SMG1, KIAA0753, KAT6A, IPO5, TRIM25, TMPPE, YLPM1, HELZ, ELOVL6, CCDC6, SP3, CLIP4, NEK7, RP11-73M18.2, RP11-159J3.1, VIRMA, SCAF4, ZNF137P, ZMYM4, CAMSAP1, UBAP2L, RP11-240B13.2,
HNRNPUL1, AREL1, TAF2, SPIN4, SENP1, BIRC6, TTC21B, ZNF507, CCRL2, TRAPPC10, ZFYVE26, RP11-989E6.13, ZNF772, DUXAP2, TAF4, DHRS9, N4BP1, ANAPC1, VPS13D, VCPIP1, FCHSD2, ALMS1, USP32, GPR75, ZKSCAN8,
AHCTF1, LARP4B, LINC00431, FAM91A1, RNF111, LRRC37A4P, TAF1, KDM1A, BLTP2, RP11-210N13.1, ZBTB12, ARFGEF2, SOS1, AGFG1, SAMD9, CRYZP1, ZNF318, RP1-97D16.1, DHX35, RP11-631M21.7, ZNF134, FRYL, ZBED2, OR8R1P, OR4V1P,
DTX3L, MACF1, SMG1P2, DIS3, SUZ12, PLA2G3, ALG1L5P, MTOR, RP11-1166P10.1, PDPK1, ABHD12B, SUPT20H, AL109923.1, XRN1, RPL36AP15, ZNF304, TAP1, FOXM1, IQGAP1, R3HDM1, POGK, SP1, KLF12, ADRB2, NEMP2,
RP11-814E24.3, WDFY3, RIMKLB, INVS, RBM39, RP4-663N10.2, IFNWP2, PPP4R3A, NPAT, FIGN, SETD3, PICALM, ATR, DDX42, MAPK14, RP11-185N2.1, SUPT6H, VGLL1, BMAL2, AL034550.1, NRIP1, DICER1, CTD-2537I9.19, CAMSAP2, RANBP2,
TMEM131, PSME4, RIGI, MAPK1, IL1RAPL2, SUPT16H, HDLBP, MUSK, PDS5A, STAU1, KDM3B, SCRN1, PCM1, SETD2, STAT1, SLC44A3-AS1, TCFL5, MYCBP2, CALR, SMG7, USP28, GIGYF2, QRFP, EIF2AK2, MSL2,
RAP2A, FOXE1, RP11-598P20.3, UBP1, KRT78, RP11-290L1.4, SERTAD2, AGAP1, PCSK9, SULF2, PIGCP1, RFX7, MPRIP, GS1-114I9.3, MBNL2, HERC6, AGO2, PI16, SLC10A5, SLC9A3P2, SMCHD1, ZC3H11A, CSNK1G1, ZBED4, KCTD9
